Organism: Gallus gallus
Source: Gene Ontology annotations
Aspect: biological process
Evidence codes: IEA electronic annotation

Genes annotated directly (2):
- ARNT (aryl hydrocarbon receptor nuclear translocator): involved in, IEA
- HIF1A (hypoxia inducible factor 1 alpha subunit): involved in, IEA

Further genes annotated to more specific terms (2):
- MC2R (melanocortin 2 receptor)
- BMP6 (bone morphogenetic protein 6)

GO term: positive regulation of hormone biosynthetic process
Any process that activates or increases the frequency, rate or extent of the chemical reactions and pathways resulting in the formation of hormones.
Identifier: GO:0046886
Synonyms: positive regulation of hormone anabolism; positive regulation of hormone biosynthesis; positive regulation of hormone formation; positive regulation of hormone synthesis; up regulation of hormone biosynthetic process; up-regulation of hormone biosynthetic process
Parent terms: is a positive regulation of biosynthetic process; is a positive regulation of hormone metabolic process; is a regulation of hormone biosynthetic process
Regulates: positively regulates hormone biosynthetic process
Child terms with annotated genes: positive regulation of steroid hormone biosynthetic process (2)
